short-term synaptic potentiation
Rattus norvegicus, Gene Ontology annotations

The process by which synaptic transmission, induced by the arrival of a spike (action potential) at a synapse, acts to increase the amount of neurotransmitter released in response to the arrival of subsequent spikes. This effect is seen when a train of closely space spikes arrives at a synapse with a low initial release probability. It occurs in a timeframe of tens to hundreds of milliseconds.

Identifier: GO:1990926
Synonyms: synaptic facilitation
Parent terms: is a regulation of synaptic plasticity
Aspect: biological process
Evidence codes: IMP mutant phenotype; ISO sequence orthology; ISS sequence or structural similarity

Genes annotated directly (6):
- Chrd (chordin): involved in, ISO
- Elovl4 (ELOVL fatty acid elongase 4): involved in, IMP PMID:37491316
- Ncstn (nicastrin): acts upstream of or within, ISO
- Nog (noggin): involved in, ISO
- Snap25 (synaptosome associated protein 25): acts upstream of or within, ISO
- Syt7 (synaptotagmin 7): involved in, ISS; ISO
